Signature: Lymphoma_Staege08_26genes
Species: Homo sapiens
Database: GeneSigDB
Description: Figure 2a. Examples of Hodgkin's lymphoma (HL)-enriched gene sets.  Presented are genes from one functional gene set (CD40 pathway)The position of CD40 is indicated by arrows. NBA 5 normal body atlas. Gene-expression profiles of HL-cell lines were analyzed by using Affymetrix HGU133A microarrays. Data were analyzed together with data from a panel of normal tissues by gene set enrichment analysis (GSEA) as described in Materials and Methods.
Tissue: Lymphoma
Study organism: Human
Platform: affy_U133A
Source paper: PMID 18400362, Figure2a1

Genes (15):
CD40, CD40LG, CHUK, DUSP1, ELP1, IKBKB, IKBKG, MAP3K1, MAP3K14, NFKB1, NFKBIA, RELA, TNFAIP3, TRAF3, TRAF6
